dermatan 4-sulfotransferase activity
Rattus norvegicus, Gene Ontology annotations

Catalysis of the reaction: n 3'-phosphoadenylyl sulfate + dermatan = n adenosine 3',5'-bisphosphate + dermatan 4'-sulfate + n H+.

Identifier: GO:0001537
Parent terms: is a dermatan sulfotransferase activity
Aspect: molecular function
Evidence codes: IEA electronic annotation; ISO sequence orthology

Genes annotated directly (5):
- Chst14 (carbohydrate sulfotransferase 14): enables, IEA; ISO
- Chst11 (carbohydrate sulfotransferase 11): enables, ISO
- Chst9 (carbohydrate sulfotransferase 9): enables, IEA; ISO
- Chst8 (carbohydrate sulfotransferase 8): enables, ISO
- Chst13 (carbohydrate sulfotransferase 13): enables, IEA; ISO
